intercalated disc
Homo sapiens, Harmonizome dataset COMPARTMENTS Text-mining Protein Localization Evidence Scores

A complex cell-cell junction at which myofibrils terminate in cardiomyocytes; mediates mechanical and electrochemical integration between individual cardiomyocytes. The intercalated disc contains regions of tight mechanical attachment (fasciae adherentes and desmosomes) and electrical coupling (gap junctions) between adjacent cells. (Gene Ontology, GO_0014704)

Set type: cellular component
Association: protein-cellular component associations from automated text-mining of biomedical literature
Measurement: association by text-mining

Genes (126):
- GJA1 (gap junction protein alpha 1)
- PKP2 (plakophilin 2)
- CDH2 (cadherin 2)
- DSP (desmoplakin)
- JUP (junction plakoglobin)
- DSG2 (desmoglein 2)
- VCL (vinculin)
- XIRP1 (xin actin binding repeat containing 1)
- GJA5 (gap junction protein alpha 5)
- GJC1 (gap junction protein gamma 1)
- XIRP2 (xin actin binding repeat containing 2)
- DSC2 (desmocollin 2)
- DMPK (DM1 protein kinase)
- CTNNA3 (catenin alpha 3)
- TJP1 (tight junction protein 1)
- TMEM43 (transmembrane protein 43)
- KCNA5 (potassium voltage-gated channel subfamily A member 5)
- SCN5A (sodium voltage-gated channel alpha subunit 5)
- CLEC4F (C-type lectin domain family 4 member F)
- CTNNA1 (catenin alpha 1)
- NRAP (nebulin related anchoring protein)
- CDC42BPG (CDC42 binding protein kinase gamma)
- CLMP (CXADR like cell adhesion molecule)
- CSRNP3 (cysteine and serine rich nuclear protein 3)
- DMD (dystrophin)
- SCN8A (sodium voltage-gated channel alpha subunit 8)
- RANGRF (RAN guanine nucleotide release factor)
- CXADR (CXADR cell adhesion molecule)
- MYOZ1 (myozenin 1)
- ANK3 (ankyrin 3)
- POPDC3 (popeye domain cAMP effector 3)
- FLNC (filamin C)
- CTNNB1 (catenin beta 1)
- TTN (titin)
- SCN3A (sodium voltage-gated channel alpha subunit 3)
- SCN1B (sodium voltage-gated channel beta subunit 1)
- ACTC1 (actin alpha cardiac muscle 1)
- POPDC2 (popeye domain cAMP effector 2)
- FERMT2 (FERM domain containing kindlin 2)
- CSRP3 (cysteine and glycine rich protein 3)
- VASP (vasodilator stimulated phosphoprotein)
- ALPK3 (alpha kinase 3)
- DSC3 (desmocollin 3)
- MYH6 (myosin heavy chain 6)
- POPDC1 (popeye domain cAMP effector 1)
- NPPA (natriuretic peptide A)
- DLG1 (discs large MAGUK scaffold protein 1)
- PDLIM3 (PDZ and LIM domain 3)
- NEB (nebulin)
- MYPN (myopalladin)
- PERP (p53 apoptosis effector related to PMP22)
- SGCD (sarcoglycan delta)
- KCNJ2 (potassium inwardly rectifying channel subfamily J member 2)
- KCNE2 (potassium voltage-gated channel subfamily E regulatory subunit 2)
- TNNT2 (troponin T2, cardiac type)
- ANXA6 (annexin A6)
- SRF (serum response factor)
- COL13A1 (collagen type XIII alpha 1 chain)
- SCN4A (sodium voltage-gated channel alpha subunit 4)
- PGM5 (phosphoglucomutase 5)
- CTNND1 (catenin delta 1)
- STRN (striatin)
- DES (desmin)
- KCNIP2 (potassium voltage-gated channel interacting protein 2)
- KCNJ4 (potassium inwardly rectifying channel subfamily J member 4)
- GATA4 (GATA binding protein 4)
- GPD1L (glycerol-3-phosphate dehydrogenase 1 like)
- VAMP5 (vesicle associated membrane protein 5)
- NECTIN2 (nectin cell adhesion molecule 2)
- CRYAB (crystallin alpha B)
- YOD1 (YOD1 deubiquitinase)
- DAG1 (dystroglycan 1)
- CMYA5 (cardiomyopathy associated 5)
- AHNAK (AHNAK nucleoprotein)
- MAP2K7 (mitogen-activated protein kinase kinase 7)
- CDY2A (chromodomain Y-linked 2A)
- SLC16A1 (solute carrier family 16 member 1)
- ANKRD23 (ankyrin repeat domain 23)
- LIMS2 (LIM zinc finger domain containing 2)
- CSRP2 (cysteine and glycine rich protein 2)
- LIMS3 (LIM zinc finger domain containing 3)
- OBSL1 (obscurin like cytoskeletal adaptor 1)
- SLC16A7 (solute carrier family 16 member 7)
- OBSCN (obscurin, cytoskeletal calmodulin and titin-interacting RhoGEF)
- LEFTY1 (left-right determination factor 1)
- EMD (emerin)
- HSPB2 (heat shock protein family B (small) member 2)
- TNNI3 (troponin I3, cardiac type)
- TLN2 (talin 2)
- DST (dystonin)
- ANK1 (ankyrin 1)
- GJB1 (gap junction protein beta 1)
- YWHAH (tyrosine 3-monooxygenase/tryptophan 5-monooxygenase activation protein eta)
- ANXA5 (annexin A5)
- DNM2 (dynamin 2)
- PTPRM (protein tyrosine phosphatase receptor type M)
- UTRN (utrophin)
- SLC4A4 (solute carrier family 4 member 4)
- BHLHE22 (basic helix-loop-helix family member e22)
- CACNA1C (calcium voltage-gated channel subunit alpha1 C)
- GLB1 (galactosidase beta 1)
- MYOT (myotilin)
- LEFTY2 (left-right determination factor 2)
- SNTB1 (syntrophin beta 1)
- KCNC4 (potassium voltage-gated channel subfamily C member 4)
- CAV3 (caveolin 3)
- HAND2 (heart and neural crest derivatives expressed 2)
- MYOCD (myocardin)
- GFAP (glial fibrillary acidic protein)
- PKP4 (plakophilin 4)
- AQP6 (aquaporin 6)
- DNAH8 (dynein axonemal heavy chain 8)
- MYOM2 (myomesin 2)
- ARVCF (ARVCF delta catenin family member)
- FGF2 (fibroblast growth factor 2)
- LMNA (lamin A/C)
- NEK6 (NIMA related kinase 6)
- APLNR (apelin receptor)
- ANKRD2 (ankyrin repeat domain 2)
- FHOD1 (formin homology 2 domain containing 1)
- LDB3 (LIM domain binding 3)
- TJP2 (tight junction protein 2)
- NOS3 (nitric oxide synthase 3)
- NRG1 (neuregulin 1)
- KCNQ1 (potassium voltage-gated channel subfamily Q member 1)
- SGCB (sarcoglycan beta)
